Organism: Homo sapiens
Source: ChEA3 tissue library, colon
Content: genes co-expressed with the factor in samples of this tissue

Co-expressed genes (300):
SCML2, IPO5, SKP2, IPO7, CHML, KIAA1549, IRX5, CKAP2, FAM171B, HACD3, FAM217B, FKTN, GXYLT1, GINS1, MZT1, XPOT, C4orf46, SLC35B4, NEK2, GMPS, TOMM20, MATR3, RPL7L1, ZNF887P, ZFP1,
KIAA1143, ZNF280C, KIF11, BTF3L4, TSN, PRTFDC1, THNSL1, PAX9, CFAP97, BMI1, NEMP1, MSH2, DHX57, PHF6, HNRNPA1, SEPHS1, CDC25C, WDCP, CKAP2L, TNPO1, MRPL3, LRPPRC, NEDD1, XPO1, RCBTB1,
CDC7, POLR2M, GPR180, SMIM45, JADE3, ILDR2, NKAPD1, FOXRED2, CCNB1IP1, DESI2, ATP11C, TOPBP1, INTS7, AJUBA, ABCE1, CENPF, SENP1, CKAP5, CLCN5, SMC2, ZNF670, SMC3, ARHGAP11A, DCLRE1A, DDX18,
CDK1, NLN, SET, SUV39H2, SGO2, USP1, GAPDH, AC021106.1, PPAT, HOXC11, RRM1, TFDP1, PGBD1, CENPL, USP47, TFAM, SMAD5, GATC, HAUS6, XPO5, DNM1L, NUP160, RSL1D1, TRMT5, AC004381.6,
TOP2A, KLHL23, KIFBP, LRRC58, COL26A1, NUCKS1, ASPNAT, ANAPC1, IRX3, NEU3, NIFK, AK3P3, PHKA1, ECT2, TCAF1, TPX2, PIGW, DEPDC1B, ANKRD61, PTPN11, SF3B3, CNOT7, CHEK1, CEBPZ, CSE1L,
FZD3, MCM8, LRP6, DLGAP5, CAND1, DDX21, XPO7, TRIM24, PSAT1, ALKBH8, ZNF510, NUF2, NAA15, AHCTF1, GLO1, PAICS, CCNA2, POGK, CAPRIN1, CENPA, WDR3, LDHB, CSNK2A2, NUP133, KPNA3,
SASS6, SERBP1, ZNF416, TTC27, CUL4A, VN1R83P, RMP64, RTKN2, CEP97, TTC8, MCFD2, PLEKHG4, RFC3, CEP78, COA7, MRPL30, RASL10B, CDC27, BUB1, RAN, ANKRD18EP, KICS2, ABITRAM, CBX2, ZBTB26,
NUDT21, ESD, PCGF6, ASPM, ZNF770, CPSF2, VN1R108P, NUP205, SSB, MORN4, RACGAP1, PARPBP, UBXN7, DCTN4, RP5-935K16.2, RMND1, SPIN1, NAP1L1, TSEN15, CENPE, NONO, GPRASP3, VMA21, TXNRD3, TP53RK,
RFXAP, ABCB10, IARS1, KIF18A, PSMD5, DHFR, DTL, NUSAP1, YY2, RPRD1A, METTL16, PAXIP1, GID4, CLNS1A, UTP25, EIF3E, DBIL5P, TTL, ZNF74, RPS7, ZNF146, NUDT15, NANP, NARS2, BRD7,
STARD7, HOXC8, PODXL2, PDS5A, CEP57, YME1L1, CENPI, BOD1, HLCS, SMC4, KDM1A, RRP15, HJURP, RUMY4, DIAPH3, NUP107, ATP6V1E2, VN1R81P, TPD52L1, GTF3C3, KCNJ11, TMEM97, NAA25, IPO9, DNA2,
XXYLT1, EPRS1, DMRTA2, CCT4, PLK4, ZNF286A, PLEKHA8, CUL5, NPM1, XRCC5, HSPD1, COPS2, KIF23, HBS1L, SNRNP48, RBL1, ANP32E, GFM2, LSM11, NUP98, NMD3, TASOR2, NOC3L, ETAA1, AURKA,
SUPT16H, DIS3, RP11-573D15.1, RRP1B, EEF1E1P1, CCDC77, CBFB, SRRD, AGBL5, POLR1B, PNO1, RFC1, TTK, PCNPP1, CCDC138, TENM3, SEH1L, BAZ1B, BLM, TYW3, EXO1, ASNSD1, SETD7, MAD2L1, CDCA2

Transcription factor: ZNF391 (zinc finger protein 391)
